negative regulation of glial cell apoptotic process
Canis lupus familiaris, Gene Ontology annotations

Any process that stops, prevents, or reduces the frequency, rate, or extent of glial cell apoptotic process.

Identifier: GO:0034351
Synonyms: down regulation of glial cell apoptosis; down-regulation of glial cell apoptosis; downregulation of glial cell apoptosis
Parent terms: is a regulation of glial cell apoptotic process; is a negative regulation of apoptotic process
Regulates: negatively regulates glial cell apoptotic process
Child terms with annotated genes: negative regulation of oligodendrocyte apoptotic process (1)
Aspect: biological process
Evidence codes: IEA electronic annotation; ISS sequence or structural similarity

Genes annotated directly (3):
- PRKCH (protein kinase C eta): involved in, IEA
- PRKCD (protein kinase C delta): involved in, IEA; ISS
- PRKCI (protein kinase C iota): involved in, IEA

Further genes annotated to more specific terms (1):
GAS6
